Organism: Homo sapiens
Source: Enrichr library DSigDB
Set type: genes related to a drug: targets, kinase assay hits, perturbation signatures and literature links
Resource: http://tanlab.ucdenver.edu/DSigDB/DSigDBv1.0/

Genes (16):
ALDH1A1 APEX1 CLK1 CLK2 CLK3 CLK4 CYP1A1 CYP1A2 CYP3A4 DYRK1A DYRK1B DYRK2 HSD17B10 MAPT NFE2L2 TDP1

Gene list: HARMINE CTD 00006075
